increased susceptibility to weight loss
Mus musculus, Mouse Genome Informatics, Mammalian Phenotype annotations of single-gene genotypes

greater decrease in body weight over time when compared to the average decrease in weight in response to dietary modification, fasting or caloric restriction, infection or xenobiotic treatment

Identifier: MP:0010180
Parent terms: is a abnormal susceptibility to weight loss

Genes whose perturbation gives this phenotype (61):
- Ace2 (angiotensin converting enzyme 2): Ace2<em#Yngh>/Y PMID:25448263; Ace2<tm1Pngr>/Ace2<tm1Pngr> PMID:31645418; Ace2<tm1Pngr>/Y PMID:31645418; 2 more
- Acss1 (acyl-CoA synthetase short-chain family member 1): Acss1<tm1Jsak>/Acss1<tm1Jsak> PMID:19187775
- Adam17 (a disintegrin and metallopeptidase domain 17): Adam17<tm1.1Srj>/Adam17<tm1.1Srj> PMID:20603312
- Adamdec1 (ADAM-like, decysin 1): Adamdec1<tm1Dgen>/Adamdec1<tm1Dgen> PMID:27226416
- Agrp (agouti related neuropeptide): Agrp<tm1Dgen>/Agrp<tm1Dgen> PMID:23864684
- Amacr (alpha-methylacyl-CoA racemase): Amacr<tm1Jkh>/Amacr<tm1Jkh> PMID:15016763
- Aqp3 (aquaporin 3): Aqp3<m1Btlr>/Aqp3<m1Btlr>
- Arhgap17 (Rho GTPase activating protein 17): Arhgap17<Gt(RRN062)Byg>/Arhgap17<Gt(RRN062)Byg> PMID:27229483
- Atp12a (ATPase, H+/K+ transporting, nongastric, alpha polypeptide): Atp12a<tm1Ges>/Atp12a<tm1Ges> PMID:9449685
- Atp8b1 (ATPase, class I, type 8B, member 1): Atp8b1<tm1Nbf>/Atp8b1<tm1Nbf> PMID:14976163
- B3gnt6 (UDP-GlcNAc:betaGal beta-1,3-N-acetylglucosaminyltransferase 6): B3gnt6<tm1Lx>/B3gnt6<tm1Lx> PMID:17517967
- Cd59a (CD59a antigen): Cd59a<tm1Bpm>/Cd59a<tm1Bpm> PMID:17429844
- Clic5 (chloride intracellular channel 5): Clic5<jbg>/Clic5<jbg> PMID:20357015
- Cth (cystathionine gamma lyase): Cth<tm1Iish>/Cth<tm1Iish> PMID:20566639
- Cyp1a1 (cytochrome P450, family 1, subfamily a, polypeptide 1): Cyp1a1<tm1.1Dwn>/Cyp1a1<tm1.1Dwn> PMID:19047483; Cyp1a1<tm4.1Dwn>/Cyp1a1<tm4.1Dwn> PMID:19047483
- Dll1 (delta like canonical Notch ligand 1): Dll1<tm1Gos>/Dll1<+> PMID:19562077
- Dpp4 (dipeptidylpeptidase 4): Dpp4<em1Rba>/Dpp4<em1Rba> PMID:27892925; Dpp4<em1Rba>/Dpp4<+> PMID:27892925
- Eif2ak4 (eukaryotic translation initiation factor 2 alpha kinase 4): Eif2ak4<tm1Drc>/Eif2ak4<tm1Drc> PMID:15213227
- Enpp3 (ectonucleotide pyrophosphatase/phosphodiesterase 3): Enpp3<tm1Ktak>/Enpp3<tm1Ktak> PMID:25692702
- Fads2 (fatty acid desaturase 2): Fads2<tm1Mtna>/Fads2<tm1Mtna> PMID:19351970
- Gatm (glycine amidinotransferase (L-arginine:glycine amidinotransferase)): Gatm<em1Btlr>/Gatm<m1Btlr> PMID:28137860; Gatm<m1Btlr>/Gatm<m1Btlr> PMID:28137860
- Gpa33 (glycoprotein A33 transmembrane): Gpa33<tm1Jkhh>/Gpa33<tm1Jkhh> PMID:26035389
- Gpr15 (G protein-coupled receptor 15): Gpr15<tm1.1Litt>/Gpr15<tm1.1Litt> PMID:23661644
- Gpr35 (G protein-coupled receptor 35): Gpr35<em1Niess>/Gpr35<em1Niess> PMID:32755573
- Hmgn3 (high mobility group nucleosomal binding domain 3): Hmgn3<tm1.2Mbus>/Hmgn3<tm1.2Mbus> PMID:23620591
- Hspa4l (heat shock protein 4 like): Hspa4l<tm1Imad>/Hspa4l<tm1Imad> PMID:16923965
- Il17b (interleukin 17B): Il17b<Gt(371C12)Cmhd>/Il17b<Gt(371C12)Cmhd> PMID:25888259
- Il17re (interleukin 17 receptor E): Il17re<tm1Lex>/Il17re<tm1Lex> PMID:21993848
- Il19 (interleukin 19): Il19<tm2Vlcg>/Il19<tm2Vlcg> PMID:25794104
- Il36g (interleukin 36G): Il36g<tm1Lex>/Il36g<tm1Lex> PMID:29848754
- Lif (leukemia inhibitory factor): Lif<tm1Stw>/Lif<tm1Stw> PMID:15702085
- Lrrc8e (leucine rich repeat containing 8 family, member E): Lrrc8e<em1Bcgen>/Lrrc8e<em1Bcgen> PMID:32277911
- Map3k8 (mitogen-activated protein kinase kinase kinase 8): Map3k8<tm1.2Gkl>/Map3k8<tm1.2Gkl> PMID:23064365
- Mir139 (microRNA 139): Mir139<em1Jwli>/Mir139<em1Jwli> PMID:26859226
- Misp (mitotic spindle positioning): Misp<em2Nsas>/Misp<em2Nsas> PMID:36596561
- Muc13 (mucin 13, epithelial transmembrane): Muc13<tm1.1Mamg>/Muc13<tm1.1Mamg> PMID:21636645
- Muc2 (mucin 2): Muc2<wnn>/Muc2<wnn> PMID:18318598
- Myo1d (myosin ID): Myo1d<em1Btlr>/Myo1d<em1Btlr> PMID:30279225; Myo1d<m1Btlr>/Myo1d<m2Btlr> PMID:30279225
- Nlrp6 (NLR family, pyrin domain containing 6): Nlrp6<tm1Macha>/Nlrp6<tm1Macha> PMID:21593405
- Nos3 (nitric oxide synthase 3, endothelial cell): Nos3<m1Btlr>/Nos3<m1Btlr>
- Npffr1 (neuropeptide FF receptor 1): Npffr1<tm1Lex>/Npffr1<tm1Lex> PMID:24823392
- Nr0b2 (nuclear receptor subfamily 0, group B, member 2): Nr0b2<tm1Ddm>/Nr0b2<tm1Ddm> PMID:12062085
- Nr1i3 (nuclear receptor subfamily 1, group I, member 3): Nr1i3<tm1Dgen>/Nr1i3<tm1Dgen> PMID:15004031
- Pex7 (peroxisomal biogenesis factor 7): Pex7<tm1Nbra>/Pex7<tm1Nbra> PMID:20060764
- Pmch (pro-melanin-concentrating hormone): Pmch<tm1Emf>/Pmch<tm1Emf> PMID:9872314
- Pnrc2 (proline-rich nuclear receptor coactivator 2): Pnrc2<tm1Shch>/Pnrc2<tm1Shch> PMID:17971453
- Rdur (RIG-I dependent antiviral response regulator RNA): Rdur<em1Jiche>/Rdur<em1Jiche> PMID:34054851
- Rhbdd1 (rhomboid domain containing 1): Rhbdd1<tm1.1Mfm>/Rhbdd1<tm1.1Mfm> PMID:35436469
- Rnf20 (ring finger protein 20): Rnf20<Gt(RRJ249)Byg>/Rnf20<+> PMID:26854224
- Scp2 (sterol carrier protein 2, liver): Scp2<tm1Kier>/Scp2<tm1Kier> PMID:17068117
- Selenop (selenoprotein P): Selenop<tm1Rfb>/Selenop<tm1Rfb> PMID:12574155
- Sgk1 (serum/glucocorticoid regulated kinase 1): Sgk1<tm1Kuhl>/Sgk1<tm1Kuhl> PMID:12417564
- Spink7 (serine peptidase inhibitor, Kazal type 7 (putative)): Spink7<em1Cya>/Spink7<em1Cya> PMID:33722746
- Tdp2 (tyrosyl-DNA phosphodiesterase 2): Tdp2<tm1.1Huy>/Tdp2<tm1.1Huy> PMID:23505375
- Tiparp (TCDD-inducible poly(ADP-ribose) polymerase): Tiparp<Gt(ROSA)79Sor>/Tiparp<Gt(ROSA)79Sor> PMID:25975270
- Tktl1 (transketolase-like 1): Tktl1<tm1Arte>/Tktl1<tm1Arte> PMID:21233279
- Tmem258 (transmembrane protein 258): Tmem258<tm1.1(KOMP)Vlcg>/Tmem258<+> PMID:27974209
- Tnfaip8 (tumor necrosis factor, alpha-induced protein 8): Tnfaip8<Gt(IST13629C1)Tigm>/Tnfaip8<Gt(IST13629C1)Tigm> PMID:25948814
- Tvp23b (trans-golgi network vesicle protein 23B): Tvp23b<m1Btlr>/Tvp23b<m1Btlr> PMID:37339972; Tvp23b<em3Eetr>/Tvp23b<em3Eetr> PMID:37339972
- Ubl7 (ubiquitin-like 7 (bone marrow stromal cell-derived)): Ubl7<em1Fanm>/Ubl7<em1Fanm> PMID:36943869
- Yipf6 (Yip1 domain family, member 6): Yipf6<M1Btlr>/Y PMID:22802641; Yipf6<M1Btlr>/Yipf6<M1Btlr> PMID:22802641
